Organism: Xenopus tropicalis
Source: Alliance of Genome Resources disease annotations
Evidence codes: IEA electronic annotation

Associated genes (1):
- trip11 (thyroid hormone receptor interactor 11): implicated via orthology, IEA based on TRIP11 (Hsa), Trip11 (Mmu)

Disease: achondrogenesis type IA
An achondrogenesis that results in abnormal ossification of the located in vertebral column or located in spine.
Identifier: DOID:0080054
Synonyms: ACG1A; achondrogenesis, Houston-Harris type; achondrogenesis type 1A; Houston-Harris achondrogenesis
Parent terms: is a autosomal recessive disease; is a spinal disease; is a achondrogenesis; is a achondroplasia
